# Pallor

Organism: Homo sapiens
Source: DisGeNET, all sources
Class: Finding

Score 0.1 to 0.3 (124):
- ACAT1 (acetyl-CoA acetyltransferase 1)
- ACO2 (aconitase 2)
- ALAS2 (5'-aminolevulinate synthase 2)
- ANK1 (ankyrin 1)
- AIRE (autoimmune regulator)
- ATP7A (ATPase copper transporting alpha)
- CACNA1A (calcium voltage-gated channel subunit alpha1 A)
- CALR (calreticulin)
- CLCN7 (Cl-/H+ antiporter 7)
- DHFR (dihydrofolate reductase)
- DLST (dihydrolipoamide S-succinyltransferase)
- EPB41 (erythrocyte membrane protein band 4.1)
- EPB42 (erythrocyte membrane protein band 4.2)
- F8 (coagulation factor VIII)
- FBP1 (fructose-bisphosphatase 1)
- FDXR (ferredoxin reductase)
- FH (fumarate hydratase)
- G6PD (glucose-6-phosphate dehydrogenase)
- GABRA1 (gamma-aminobutyric acid type A receptor subunit alpha1)
- GABRB3 (gamma-aminobutyric acid type A receptor subunit beta3)
- GABRG2 (gamma-aminobutyric acid type A receptor subunit gamma2)
- GATA1 (GATA binding protein 1)
- GATA2 (GATA binding protein 2)
- HBA1 (hemoglobin subunit alpha 1)
- HBA2 (hemoglobin subunit alpha 2)
- HBB (hemoglobin subunit beta)
- HBG1 (hemoglobin subunit gamma 1)
- HBG2 (hemoglobin subunit gamma 2)
- HEXA (hexosaminidase subunit alpha)
- HMGCL (3-hydroxy-3-methylglutaryl-CoA lyase)
- HNF4A (hepatocyte nuclear factor 4 alpha)
- JAK2 (Janus kinase 2)
- KCNJ11 (potassium inwardly rectifying channel subfamily J member 11)
- KCNQ2 (potassium voltage-gated channel subfamily Q member 2)
- KIF5A (kinesin family member 5A)
- MAX (MYC associated transcriptional regulator X)
- MDH2 (malate dehydrogenase 2)
- MEN1 (menin 1)
- MPL (MPL proto-oncogene, thrombopoietin receptor)
- MYD88 (MYD88 innate immune signal transduction adaptor)
- NRL (neural retina leucine zipper)
- OPA1 (OPA1 mitochondrial dynamin like GTPase)
- PGK1 (phosphoglycerate kinase 1)
- PIGA (phosphatidylinositol glycan anchor biosynthesis class A)
- PTS (6-pyruvoyltetrahydropterin synthase)
- RAG1 (recombination activating 1)
- RAG2 (recombination activating 2)
- RET (ret proto-oncogene)
- RPL5 (ribosomal protein L5)
- RPL11 (ribosomal protein L11)
- RPL15 (ribosomal protein L15)
- RPL18 (ribosomal protein L18)
- RPL26 (ribosomal protein L26)
- RPL27 (ribosomal protein L27)
- RPL35A (ribosomal protein L35a)
- RPS7 (ribosomal protein S7)
- RPS10 (ribosomal protein S10)
- RPS15A (ribosomal protein S15a)
- RPS17 (ribosomal protein S17)
- RPS19 (ribosomal protein S19)
- RPS24 (ribosomal protein S24)
- RPS26 (ribosomal protein S26)
- RPS27 (ribosomal protein S27)
- RPS28 (ribosomal protein S28)
- RPS29 (ribosomal protein S29)
- SDHA (succinate dehydrogenase complex flavoprotein subunit A)
- SDHB (succinate dehydrogenase complex iron sulfur subunit B)
- SDHC (succinate dehydrogenase complex subunit C)
- SDHD (succinate dehydrogenase complex subunit D)
- SLC2A1 (solute carrier family 2 member 1)
- SLC4A1 (solute carrier family 4 member 1 (Diego blood group))
- SPTA1 (spectrin alpha, erythrocytic 1)
- SPTB (spectrin beta, erythrocytic)
- ABCC8 (ATP binding cassette subfamily C member 8)
- HNF1A (HNF1 homeobox A)
- UCP2 (uncoupling protein 2)
- VHL (von Hippel-Lindau tumor suppressor)
- SLC25A11 (solute carrier family 25 member 11)
- IKBKG (inhibitor of nuclear factor kappa B kinase regulatory subunit gamma)
- CASK (calcium/calmodulin dependent serine protein kinase)
- TNFSF11 (TNF superfamily member 11)
- JRK (Jrk helix-turn-helix protein)
- CACNA1H (calcium voltage-gated channel subunit alpha1 H)
- AIP (AHR interacting HSP90 co-chaperone)
- PRPF4 (pre-mRNA splicing tri-snRNP complex factor PRPF4)
- LRAT (lecithin retinol acyltransferase)
- KIF23 (kinesin family member 23)
- SH2B3 (SH2B adaptor protein 3)
- TCIRG1 (T cell immune regulator 1, ATPase H+ transporting V0 subunit a3)
- SLC19A2 (solute carrier family 19 member 2)
- KLF1 (KLF transcription factor 1)
- RPL35 (ribosomal protein L35)
- KIF1B (kinesin family member 1B)
- VPS13A (vacuolar protein sorting 13 homolog A)
- SF3B1 (splicing factor 3b subunit 1)
- TNPO3 (transportin 3)
- PRPF6 (pre-mRNA processing factor 6)
- MMACHC (metabolism of cobalamin associated C)
- MMADHC (metabolism of cobalamin associated D)
- SNX10 (sorting nexin 10)
- TRNT1 (tRNA nucleotidyl transferase 1)
- ADA2 (adenosine deaminase 2)
- TET2 (tet methylcytosine dioxygenase 2)
- SDHAF2 (succinate dehydrogenase complex assembly factor 2)
- MSTO1 (misato mitochondrial distribution and morphology regulator 1)
- FANCI (FA complementation group I)
- STEAP3 (STEAP3 metalloreductase)
- POMGNT1 (protein O-linked mannose N-acetylglucosaminyltransferase 1 (beta 1,2-))
- TMEM127 (transmembrane protein 127)
- KLHL7 (kelch like family member 7)
- ALS2 (alsin Rho guanine nucleotide exchange factor ALS2)
- WDR19 (WD repeat domain 19)
- AGBL5 (AGBL carboxypeptidase 5)
- CDH23 (cadherin related 23)
- PUS1 (pseudouridine synthase 1)
- TMEM126A (transmembrane protein 126A)
- CDIN1 (CDAN1 interacting nuclease 1)
- RAX2 (retina and anterior neural fold homeobox 2)
- TSR2 (TSR2 ribosome maturation factor)
- IFT43 (intraflagellar transport 43)
- SLC46A1 (solute carrier family 46 member 1)
- TTC8 (tetratricopeptide repeat domain 8)
- HGSNAT (heparan-alpha-glucosaminide N-acetyltransferase)
- TMPRSS6 (transmembrane serine protease 6)

UMLS: C0030232
